# tRNA dihydrouridine synthesis

Organism: Caenorhabditis elegans
Source: Gene Ontology annotations
Aspect: biological process
Evidence codes: IBA biological aspect of ancestor; IEA electronic annotation

The process whereby a uridine in a transfer RNA is converted to dihydrouridine.

Genes annotated directly (4):
- C45G9.2 (putative tRNA-dihydrouridine synthase-like protein C45G9.2): involved in, IEA
- dus-2 (DRBM domain-containing protein): involved in, IBA
- F36A2.2 (tRNA-dihydrouridine(16/17) synthase): involved in, IEA
- Y37E11B.5 (tRNA-dihydrouridine(47) synthase): involved in, IEA

Identifier: GO:0002943
Parent terms: is a tRNA modification
